Organism: Xenopus tropicalis
Source: Alliance of Genome Resources disease annotations
Evidence codes: IEA electronic annotation

Associated genes (3):
- ahr (aryl hydrocarbon receptor): implicated via orthology, IEA based on AHR (Hsa), Ahr (Mmu)
- myo7a (myosin 7a): implicated via orthology, IEA based on MYO7A (Hsa)
- pax6 (paired box 6): implicated via orthology, IEA based on PAX6 (Hsa)

Further genes annotated to more specific terms (6):
robo1, fgf14, gpr143l, frmd7, gpr143, slc38a8

Disease: congenital nystagmus
A pathologic nystagmus, present at birth, characterized by involuntary, rhythmic eye movements; oscillations are usually horizontal in direction.
Identifier: DOID:9649
Synonyms: infantile nystagmus
Parent terms: is a physical disorder; is a Infant, Newborn, Diseases; is a pathologic nystagmus
Child terms with annotated genes: spinocerebellar ataxia 27A (1); congenital nystagmus 1 (1); congenital nystagmus 6 (2); autosomal recessive congenital nystagmus (1); Foveal Hypoplasia (2)
